# negative regulation of actin filament depolymerization

Organism: Sus scrofa
Source: Gene Ontology annotations
Aspect: biological process
Evidence codes: IBA biological aspect of ancestor; IEA electronic annotation

Any process that stops, prevents, or reduces the frequency, rate or extent of actin depolymerization.

Genes annotated directly (2):
- LIMA1 (LIM domain and actin binding 1): involved in, IEA
- PLEKHH2 (pleckstrin homology, MyTH4 and FERM domain containing H2): involved in, IBA; IEA

Further genes annotated to more specific terms (26):
- ADD1 (adducin 1)
- ADD2 (adducin 2)
- AVIL (advillin)
- CAPG (capping actin protein, gelsolin like)
- CAPZA1 (capping actin protein of muscle Z-line subunit alpha 1)
- CAPZA2 (capping actin protein of muscle Z-line subunit alpha 2)
- CAPZA3 (capping actin protein of muscle Z-line subunit alpha 3)
- CAPZB (capping actin protein of muscle Z-line subunit beta)
- EPS8 (EGFR pathway substrate 8, signaling adaptor)
- FLII (FLII actin remodeling protein)
- FRMD4B (FERM domain containing 4B)
- GSN (gelsolin)
- LMOD1 (leiomodin 1)
- LMOD2 (leiomodin 2)
- SCIN (scinderin)
- SPTB (spectrin beta, erythrocytic)
- SPTBN1 (spectrin beta, non-erythrocytic 1)
- SPTBN2 (spectrin beta, non-erythrocytic 2)
- SVIL (supervillin)
- TMOD1 (tropomodulin 1)
- TMOD2 (tropomodulin 2)
- TMOD3 (tropomodulin 3)
- TMOD4 (tropomodulin 4)
- TWF2 (twinfilin actin binding protein 2)
- VIL1 (villin 1)
- VILL (villin like)

Identifier: GO:0030835
Synonyms: actin filament stabilization; down regulation of actin filament depolymerization; down-regulation of actin filament depolymerization; downregulation of actin filament depolymerization; negative regulation of actin depolymerization
Parent terms: is a regulation of actin filament depolymerization; is a negative regulation of cytoskeleton organization; is a negative regulation of protein depolymerization; is a negative regulation of supramolecular fiber organization
Regulates: negatively regulates actin filament depolymerization
Child terms with annotated genes: actin filament capping (26)
